Organism: Homo sapiens
Source: miEAA, GO Annotations indirect mature

microRNAs (115):
hsa-miR-450a-1-3p hsa-miR-4534 hsa-miR-6872-3p hsa-miR-375-3p hsa-miR-6823-3p hsa-miR-5586-3p hsa-miR-4772-3p hsa-miR-20b-5p hsa-miR-155-3p hsa-miR-4676-5p hsa-miR-5089-5p hsa-miR-6812-3p hsa-miR-92a-3p hsa-miR-619-5p hsa-miR-532-3p hsa-miR-6499-3p hsa-miR-6888-3p hsa-miR-372-3p hsa-miR-4438 hsa-miR-186-3p hsa-miR-24-3p hsa-miR-1273h-5p hsa-miR-520g-3p hsa-miR-149-3p hsa-miR-3145-3p
hsa-miR-302d-3p hsa-miR-887-5p hsa-miR-30c-2-3p hsa-miR-3689a-3p hsa-miR-6832-5p hsa-miR-7854-3p hsa-miR-4713-5p hsa-miR-8064 hsa-miR-10b-3p hsa-miR-575 hsa-miR-526b-3p hsa-miR-2116-3p hsa-miR-6779-5p hsa-miR-302e hsa-miR-106a-5p hsa-miR-3152-3p hsa-miR-6514-3p hsa-miR-30c-1-3p hsa-miR-30a-5p hsa-miR-302c-3p hsa-miR-4731-5p hsa-miR-16-1-3p hsa-miR-143-5p hsa-miR-5001-3p hsa-miR-6785-5p
hsa-miR-7977 hsa-miR-4647 hsa-miR-6821-5p hsa-miR-520b-3p hsa-miR-7162-3p hsa-miR-3122 hsa-miR-4284 hsa-miR-98-5p hsa-miR-30b-3p hsa-miR-498-5p hsa-miR-411-5p hsa-miR-7151-3p hsa-miR-4662a-5p hsa-miR-3978 hsa-miR-135a-5p hsa-miR-520a-3p hsa-miR-6883-5p hsa-miR-520e-3p hsa-miR-150-5p hsa-miR-5589-5p hsa-miR-17-5p hsa-miR-6814-5p hsa-miR-6513-5p hsa-miR-4653-3p hsa-miR-135b-5p
hsa-miR-6788-5p hsa-miR-373-3p hsa-miR-2392 hsa-miR-7106-5p hsa-miR-3689b-3p hsa-miR-3913-5p hsa-miR-335-5p hsa-miR-6504-3p hsa-miR-6506-5p hsa-miR-520c-3p hsa-miR-106b-5p hsa-miR-4279 hsa-miR-6847-3p hsa-miR-6811-3p hsa-miR-3120-5p hsa-miR-302a-3p hsa-miR-4662b hsa-miR-4426 hsa-miR-6514-5p hsa-miR-6770-5p hsa-miR-8082 hsa-miR-519d-3p hsa-miR-1253 hsa-miR-6807-5p hsa-miR-7160-5p
hsa-miR-5571-5p hsa-miR-3689c hsa-miR-20a-5p hsa-miR-6780a-5p hsa-miR-520d-3p hsa-miR-2114-3p hsa-miR-93-5p hsa-miR-512-3p hsa-miR-6134 hsa-miR-520h hsa-miR-6799-5p hsa-miR-214-5p hsa-miR-302b-3p hsa-miR-6858-3p hsa-miR-4728-5p

microRNA set: interleukin-17-mediated signaling pathway (GO:0097400)
